Selective tooth agenesis
Homo sapiens, Human Phenotype Ontology gene annotations

Agenesis of some but not all teeth.

Identifier: HP:0001592
Synonyms: Agenesis of a tooth; Failure of development of a tooth
Parent terms: is a Tooth agenesis
Child terms with annotated genes: Hypodontia (243); Oligodontia (70); Agenesis of incisor (36); Agenesis of premolar (16); Agenesis of molar (14); Agenesis of canine (1)

Genes with this phenotype in their diseases (11):
- GREM2 (gremlin 2, DAN family BMP antagonist): Selective Tooth Agenesis 9 (OMIM:617275, 6/7)
- EDA (ectodysplasin A): tooth agenesis, selective, X-linked, 1 (OMIM:313500)
- TP63 (tumor protein p63): ankyloblepharon-ectodermal defects-cleft lip/palate syndrome (OMIM:106260); ectrodactyly, ectodermal dysplasia, and cleft lip-palate syndrome 3 (OMIM:604292)
- GJA1 (gap junction protein alpha 1): oculodentodigital dysplasia (OMIM:164200)
- ATP6V1B2 (ATPase H+ transporting V1 subunit B2): autosomal dominant deafness - onychodystrophy syndrome (OMIM:124480, occasional)
- MSX1 (msh homeobox 1): tooth agenesis, selective, 1 (OMIM:106600)
- CDH3 (cadherin 3): EEM syndrome (OMIM:225280); EEM syndrome (ORPHA:1897, frequent)
- ATR (ATR checkpoint kinase): Seckel syndrome 1 (OMIM:210600)
- WNT10B (Wnt family member 10B): tooth agenesis, selective, 8 (OMIM:617073, 3/3)
- CEP152 (centrosomal protein 152): Seckel syndrome 5 (OMIM:613823, 5/6)
- FLNA (filamin A): frontometaphyseal dysplasia 1 (OMIM:305620); otopalatodigital syndrome type 1 (OMIM:311300)

Genes in whose patients this phenotype was looked for and not seen (1):
- ZRSR2 : orofaciodigital syndrome 21 (OMIM:301132, 0/8)

Further genes annotated to more specific terms (299):
AARS1, ACD, ACOX1, ACTL6B, ADAMTS15, ADAMTS2, ADAMTSL2, ADNP, AMOTL1, ANKRD11, AP3B2, APC, APC2, ARHGAP29, ARHGEF38, ARL6, ATP1A2, ATP1A3, ATP6V1A, AXIN2, B3GLCT, BAZ1B, BBIP1, BBS1, BBS10,
BBS12, BBS2, BBS4, BBS5, BBS7, BBS9, BCL11B, BCOR, BLM, BMP4, BUD23, CACNA1A, CACNA1B, CACNA2D1, CCBE1, CCDC28B, CDC42BPB, CDH1, CDH11, CDK19, CELF2, CEP19, CEP290, CEP85L, CFAP418,
CHSY1, CKAP2L, CLDN1, CLIP2, CLTC, CNKSR2, COBLL1, COL17A1, CPLX1, CREBBP, CTBP1, CTC1, CTNNB1, CTSK, CUX1, CYFIP2, DALRD3, DDX59, DEPDC5, DHDDS, DKC1, DLG1, DLX3, DLX4, DNAJC21,
DNAJC30, DNM1, DVL1, DVL3, DYNC2LI1, EDAR, EDARADD, EEF1A2, EIF4A3, EIF4H, ELN, EP300, ERCC3, EVC, EVC2, FBXO28, FGD1, FGF10, FGF12, FGF3, FGFR1, FGFR2, FGFR3, FGFRL1, FKBP6,
FLNB, FOSL2, FOXC1, FOXG1, FZD2, FZR1, GABBR2, GABRA2, GABRA5, GABRB2, GABRG2, GDF5, GLI1, GLI2, GRHL2, GRHL3, GRIN2D, GTF2I, GTF2IRD1, GTF2IRD2, HCN1, HECTD4, HMGA2, HNRNPK, HSPA9,
HUWE1, IFT122, IFT172, IFT27, IFT43, IFT52, IFT74, IKBKG, IRF6, IRX5, ITPR3, KCNA2, KCNB1, KCNC2, KCNH1, KCNH5, KCNJ2, KCNJ5, KCNN3, KCTD1, KDF1, KDM6A, KDM6B, KIF1C, KIFBP,
KMT2A, KMT2D, KREMEN1, LAMB3, LEF1, LEMD2, LEMD3, LETM1, LIMK1, LMNA, LRP4, LRP6, LTBP3, LZTFL1, MAF, MAP3K7, MBTPS2, MDGA2, METTL27, MID1, MKKS, MKS1, MLXIPL, MTX2, NAA10,
NCF1, NECAP1, NECTIN1, NEK1, NELFA, NFKBIA, NHP2, NKX2-1, NKX6-2, NOP10, NPHP1, NPM1, NSD1, NSD2, NTRK2, NUS1, NXN, OFD1, OTUD5, PACS2, PARN, PARS2, PAX9, PDGFRA, PERP,
PIGB, PIGG, PIGL, PIK3C2A, PIK3R1, PITX2, POLR1A, POLR1C, POLR3A, POLR3B, POLR3GL, POLR3K, POP1, PORCN, PPP1R15B, PPP2R3C, PPP3CA, PRKACA, PRKACB, PRKAR1A, PSMD12, PTBP1, PTH1R, PTHLH, PUM1,
PUS7, RBM28, RFC2, RHOA, RIC1, RIPK4, RMP64, RMRP, RNF13, ROR2, RPS6KA3, RTEL1, SATB2, SCAPER, SCLT1, SCN1A, SCN3A, SCN8A, SCNM1, SCUBE3, SDCCAG8, SH3BP2, SLC13A5, SLC1A2, SLC25A24,
SLC38A3, SLC39A13, SMARCAL1, SMG8, SMOC2, SRCAP, SRD5A3, STX1A, SUMO1, SYNGAP1, SYNJ1, SZT2, TAF11, TBL2, TBX3, TCF12, TERC, TERT, TGFA, TINF2, TMEM270, TRAF6, TRAK1, TRIM32, TRIM37,
TRIO, TRMT10A, TRPV3, TSPEAR, TTC8, TWIST2, TYMS, UBA5, UBE3C, UBR1, UFSP2, USB1, VPS37D, WDPCP, WDR19, WDR35, WHCR, WNT10A, WNT5A, WRAP53, XYLT1, YWHAG, ZMPSTE24, ZRSR2
